Disease: craniofrontonasal syndrome
Species: Mus musculus
Database: Alliance of Genome Resources disease annotations
Description: A syndrome that has material basis in mutation in the EFNB1 gene on chromosome Xq13 and is characterized in hemizygous males by hypertelorism and with greater severity in females by frontonasal dysplasia, craniofacial asymmetry, craniosynostosis, bifid nasal tip, grooved nails, wiry hair, and abnormalities of the thoracic skeleton.
Identifier: DOID:14737
Synonyms: CFND; CFNS; craniofrontonasal dysostosis; craniofrontonasal dysplasia; EFNB1-related condition
Parent terms: is a X-linked dominant disease; is a syndrome; is a Craniofacial Abnormalities
Evidence codes: IEA electronic annotation; TAS traceable author statement

Associated genes (1):
- Efnb1 (ephrin B1): implicated, TAS (Efnb1<tm1.1Sor>) PMID:16968134 | implicated via orthology, IEA based on EFNB1 (Hsa)
